Basal Cells
Homo sapiens, Enrichr library PanglaoDB Augmented 2021

Set type: marker genes of a cell type
Resource: https://panglaodb.se/

Genes (141):
RAB13 KRT7 PLP2 MMP7 TNFRSF12A MST1R KRT6B GYPC RHOC SDC4 FGFBP1 MALL SLC16A3 KRT80 MYO1C ANXA2 LY6D HEBP2 DUOXA1 KRT15 SPHK1 BMP7 LAMA3 SAA1 TACSTD2
HSPB1 KRT5 SFN IL22RA1 CLCA2 GJB3 LMNA PKP3 SERPINB7 CDC42EP5 SLPI ACTG2 CLDN4 SRSF4 CTNNB1 MT1X S100A11 CD151 PLEKHN1 ITGB6 PERP MT1E S100A2 DNPH1 TRIM29
MT2P1 KRT23 FXYD3 TMEM54 SERINC2 TAX1BP3 CD9 LAD1 ANXA8 ITGB4 DUSP23 CDCP1 PLEK2 GJB4 MT1L B3GNT3 GJB5 RARRES1 PLAU ADGRF4 KRT16 RAB38 LGALS3 LAMC2 ALKBH7
BDKRB2 IRF6 TSPAN1 EHF SERPINB5 PPP1R13L TMEM14A EMP1 CBLC S100A3 CAPN1 LAMB3 CLDN7 SCEL TP63 ANXA11 RRAS EPS8L2 LTBR ALDH1A3 ILK EPAS1 DPP7 BNIP3 ADIRF
TM4SF1 KRT14 KRT19 ITGA3 SH3RF2 MYOF OPTN TYMP RHOD KRT17 SPRR1B GJB2 SRPX2 SERPINB3 ACADVL SLC25A37 PRSS22 KLF5 EPHA2 C19orf33 KRT6A NNMT SDC1 CLDN1 METTL5
CST6 PKP1 SYT8 COL17A1 GAPDHP1 MYLK BCL2 CDH3 TINAGL1 CD59 BACE2 A4GALT FBXO32 S100A14 ITGA2 S100A16
